Organism: Saccharomyces cerevisiae S288C
Source: Gene Ontology annotations
Aspect: biological process
Evidence codes: IBA biological aspect of ancestor

Genes annotated directly (2):
- POL2 (DNA polymerase epsilon catalytic subunit): involved in, IBA
- POL3 (DNA-directed DNA polymerase delta POL3): involved in, IBA

GO term: base-excision repair, gap-filling
Repair of the damaged strand by the combined action of an apurinic endouclease that degrades a few bases on the damaged strand and a polymerase that synthesizes a 'patch' in the 5' to 3' direction, using the undamaged strand as a template.
Identifier: GO:0006287
Parent terms: is a DNA metabolic process; part of base-excision repair
